caudal fin (part 2 of 2)
Danio rerio, ZFIN single-gene phenotypes, by affected structure or process

Fin that is the most posterior median fin. It is composed of a complex of three modified centra and modified neural and hemal arches and spines.

Identifier: ZFA:0001058
Synonyms: tail; tail fin
Parent terms: is a median fin; part of post-vent region
Child terms with annotated genes: caudal fin musculature (1); caudal fin skeleton (46); caudal fin upper lobe (8); caudal fin lower lobe (4); caudal fin vasculature (3); caudal fin fat (1)
Aspect: zebrafish anatomy

Genes whose perturbation gives this phenotype, continued:
- map3k13: (decreased width) si:ch211-45c16.2<la232/la232> (AB) ZDB-PUB-220716-10
- pdcd2: (curled) WT + MO2-pdcd2 ZDB-PUB-120718-38; (increased thickness) WT + MO2-pdcd2 ZDB-PUB-120718-38
- lmo2: (malformed) WIK + CRISPR3-lmo2 ZDB-PUB-220514-8; (malformed) WIK + CRISPR2-lmo2 + CRISPR3-lmo2 + CRISPR4-lmo2 ZDB-PUB-220514-8
- tbxta: (truncated) tbxta<b195/b195> ZDB-PUB-160507-3
- bbs5: (curved) WT + MO2-bbs5 ZDB-PUB-140513-494
- unm_t30665: (spatial pattern) unm_t30665<t30665> (TU) ZDB-PUB-060606-1
- unm_t30668: (structure) unm_t30668<t30668> (TU) ZDB-PUB-060606-1
- lama5: (has fewer parts of type lepidotrichium) lama5<tk219a/tk219a> ZDB-PUB-970210-21; (has fewer parts of type lepidotrichium) lama5<tm55/tm55> ZDB-PUB-970210-21; (has fewer parts of type lepidotrichium) lama5<tc17/tc17> ZDB-PUB-970210-21
- hoxb13a: (has fewer parts of type caudal fin principal ray) hoxb13a<udc4/udc4> ZDB-PUB-240120-4; (has extra parts of type ural vertebra 2) hoxb13a<udc4/udc4> ZDB-PUB-240120-4
- gja5b: (melanocyte decreased amount) gja5b<dtk3/+>; gja5b<t1/+> ZDB-PUB-141224-9; (melanophore stripe absent) gja5b<dtk3/+>; gja5b<t1/+> ZDB-PUB-141224-9; (melanocyte decreased amount) gja5b<dtk3/dtk3> ZDB-PUB-141224-9; 3 more
- unm_t31027: (structure) unm_t31027<t31027> (TU) ZDB-PUB-060606-1
- unm_t30670: (structure) unm_t30670<t30670> (TU) ZDB-PUB-060606-1
- sulf2a: (curved) lri500Tg + MO2-sulf2a ZDB-PUB-190821-4; (intersegmental vessel morphology) zf3202Tg + MO2-sulf2a ZDB-PUB-190821-4
- unm_t30605: (degenerate) unm_t30605<t30605> (TU) ZDB-PUB-060606-1
- unm_t30674: (spatial pattern) unm_t30674<t30674> (TU) ZDB-PUB-060606-1
- lzts2a: (shortened) WT + MO1-lzts2a ZDB-PUB-111117-24; (kinked) WT + MO1-lzts2a ZDB-PUB-111117-24
- aars1: (morphology) TL + MO2-aars1 ZDB-PUB-180821-6
- elna: (lesioned) elna<sa12235/+> ZDB-PUB-230706-52; (lesioned) elna<sa12235/sa12235> ZDB-PUB-230706-52
- apela (apelin receptor early endogenous ligand): (morphology) apela<a142/a142> ZDB-PUB-171110-5; (mesenchyme morphology) apela<a142/a142> ZDB-PUB-171110-5; (blood circulation decreased occurrence) apela<a142/a142> ZDB-PUB-171110-5; 3 more
- duox: (broken) duox<sa9892/sa9892> ZDB-PUB-190201-2; (broken) duox<sa13017/+>; duox<sa9892/+> ZDB-PUB-190201-2; (broken) duox<sa13017/sa13017> ZDB-PUB-190201-2
- stil: (curved) stil<cz65/cz65> ZDB-PUB-131121-7; (curved) stil<hi1262Tg/hi1262Tg> ZDB-PUB-131121-7
- txnl4a: (curved) txnl4a<zd1006/zd1006> (AB) ZDB-PUB-180209-5
- hoxc13a: (has fewer parts of type caudal fin procurrent ray) hoxc13a<udc5/udc5> ZDB-PUB-240120-4; (has fewer parts of type caudal fin procurrent ray) hoxc13a<udc5/+> ZDB-PUB-240120-4; (decreased width and length) hoxc13a<udc5/udc5> ZDB-PUB-240120-4; 3 more
- lbx2: (ventral region absent) AB/TU + MO4-tp53 + MO6-lbx2 + MO7-lbx2 ZDB-PUB-141106-9; (posterior region absent) AB/TU + MO4-tp53 + MO6-lbx2 + MO7-lbx2 ZDB-PUB-141106-9; (ventral region absent) AB/TU + MO4-tp53 + MO5-lbx2 + MO8-lbx2 ZDB-PUB-141106-9; 1 more
- lypd6: (decreased size) WT + MO1-lypd6 ZDB-PUB-130905-3
- zfyve27: (morphology) AB + MO1-zfyve27 ZDB-PUB-120514-4
- pofut1: (decreased pigmentation) WT + MO2-pofut1 ZDB-PUB-130611-27
- unm_t31025: (spatial pattern) unm_t31025<t31025> (TU) ZDB-PUB-060606-1
- tut4: (malformed) WT + MO1-tut4 ZDB-PUB-140917-5
- sulf2b: (curved) lri500Tg + MO1-sulf2b ZDB-PUB-190821-4; (blood circulation decreased occurrence) WT + MO1-sulf2b ZDB-PUB-190821-4; (intersegmental vessel morphology) zf3202Tg + MO1-sulf2b ZDB-PUB-190821-4
- exosc8: (decreased thickness) exosc8<cu201/cu201> ZDB-PUB-200613-4
- esco2 (establishment of sister chromatid cohesion N-acetyltransferase 2): (curved) WT + MO1-esco2 ZDB-PUB-131112-2; (curved) esco2<hi2865Tg/hi2865Tg> ZDB-PUB-131112-2
- cgasa: (curled) WT + MO1-cgasa ZDB-PUB-150515-5
- apc (APC regulator of WNT signaling pathway): (curved dorsal) apc<sd58/sd58> ZDB-PUB-190814-2
- erbb3b: (curved) AB + MO2-erbb3b ZDB-PUB-231128-3
- atp1b1a: (cell division increased frequency) atp1b1a<m14/m14> ZDB-PUB-230812-46
- furina (furin, paired basic amino acid cleaving enzyme a): (ruffled) furina<tg419/tg419> ZDB-PUB-060517-6; (morphology) furina<hu119/hu119> ZDB-PUB-150217-3; (ruffled) furina<b963/b963> ZDB-PUB-060517-6; 1 more
- unm_t31560: (pigment cell spatial pattern) unm_t31560<t31560> (TU) ZDB-PUB-060606-1
- pcyt2: (morphology) AB + CRISPR2-pcyt2 ZDB-PUB-191023-11
- kcnj13: (has fewer parts of type melanophore stripe) kcnj13<ty7/ty7> ZDB-PUB-970108-4; (has fewer parts of type melanophore stripe) kcnj13<ty7/+> ZDB-PUB-970108-4
- tut: (decreased size) tut<tg30/tg30> ZDB-PUB-970210-21
- chd7: (morphology) AB + MO1-chd7 ZDB-PUB-120301-9; (morphology) AB + MO2-chd7 ZDB-PUB-120301-9
- ahr2: (morphology) ahr2<uab147/uab147> (AB) ZDB-PUB-190326-12; (morphology) ahr2<osu1/osu1> (SPF 5-D) ZDB-PUB-180302-7
- cyp19a1b: (morphology) y1Tg + MO3-cyp19a1b ZDB-PUB-160917-8
- hspb7: (truncated) WT + MO4-hspb7 ZDB-PUB-140213-18; (malformed) WIK + CRISPR1-hspb7 + CRISPR2-hspb7 + CRISPR3-hspb7 ZDB-PUB-220514-8; (musculature system decreased thickness) WT + MO5-hspb7 ZDB-PUB-140213-18
- unm_t31498: (pigment cell spatial pattern) unm_t31498<t31498> (TU) ZDB-PUB-060606-1
- exosc9: (decreased thickness) exosc9<cu202/cu202> ZDB-PUB-200613-4
- nrg1: (kinked) AB + MO8-nrg1 ZDB-PUB-170214-13
- spns2: (endoderm blistered) spns2<sk12/sk12> ZDB-PUB-081217-22; (blistered) spns2<ko157/ko157> ZDB-PUB-081218-20; (endoderm blistered) WT + MO1-spns2 ZDB-PUB-081217-22
- ezh2: (curved) ezh2<sa1199/sa1199> ZDB-PUB-180223-19
- hmcn1: (has fewer parts of type lepidotrichium) hmcn1<te335/te335> ZDB-PUB-970210-21; (has fewer parts of type lepidotrichium) hmcn1<tm68/tm68> ZDB-PUB-970210-21; (has fewer parts of type lepidotrichium) hmcn1<tr3/tr3> ZDB-PUB-970210-21; 20 more
- unm_t30831: (necrotic) unm_t30831<t30831> (TU) ZDB-PUB-060606-1
- cga: (truncated) WT + MO1-cga ZDB-PUB-080722-6
- elf3: (fibrillar collagen trimer spatial pattern) AB + MO1-elf3 ZDB-PUB-221118-3; (fibrillar collagen trimer spatial pattern) AB + MO2-elf3 ZDB-PUB-221118-3
- unm_t30767: (spatial pattern) unm_t30767<t30767> (TU) ZDB-PUB-060606-1
- hdac5: (curved) WT + MO4-hdac5 ZDB-PUB-180418-5
- ift38: (curled) cluap1<au5/au5> ZDB-PUB-121130-16
- esr2a: (hypoplastic) WT + MO2-esr2a + MO4-tp53 ZDB-PUB-110110-11; (hypoplastic) WT + MO2-esr2a ZDB-PUB-110110-11
- tgfbr3: (curved) y1Tg + MO2-tgfbr3 ZDB-PUB-150716-3
- yap1: (melanocyte decreased amount) yap1<sa25458/sa25458> ZDB-PUB-190615-12; (apoptotic process increased process quality) WT + MO2-yap1 ZDB-PUB-130405-1; (aplastic) AB + MO2-yap1 ZDB-PUB-090429-7; 2 more
- slc2a1b: (curled) zf565Tg + MO3-slc2a1b ZDB-PUB-141112-7
- unm_t30788: (structure) unm_t30788<t30788> (TU) ZDB-PUB-060606-1
- slc43a2a: (decreased length) slc43a2a<dmh26/dmh26> (AB) ZDB-PUB-210918-31; (decreased length) slc43a2a<dmh26/+> (AB) ZDB-PUB-210918-31
- chst6: (absence of anatomical entity) chst6<ibg1/ibg1> (AB) ZDB-PUB-241207-2; (absence of anatomical entity) chst6<ibg3/ibg3> (AB) ZDB-PUB-241207-2; (decreased width) chst6<ibg3/ibg3> (AB) ZDB-PUB-241207-2; 3 more
- nrarpa: (morphology) WT + MO1-nrarpa ZDB-PUB-051019-12
- twist2: (shortened) twist2<zf2115/zf2115> ZDB-PUB-180805-5; (shortened) twist2<zf2114/zf2114> ZDB-PUB-180805-5
- ngly1: (decreased amount) ngly1<zf3678/zf3678> (AB) ZDB-PUB-220701-1
- unm_t31496: (pigment cell spatial pattern) unm_t31496<t31496> (TU) ZDB-PUB-060606-1
- col9a1c: (dorsal-ventral axis shortened) col9a1c<zf3677/zf3677> ZDB-PUB-210922-3; (dorsal-ventral axis shortened) col9a1c<zf3676/zf3676> ZDB-PUB-210922-3; (shortened) col9a1c<zf3676/zf3676> ZDB-PUB-210922-3; 5 more
- csf1rb: (neutrophil decreased amount) csf1rb<re01/re01>; i114Tg/i114Tg ZDB-PUB-220104-25
- flot2a: (morphology) AB + MO3-flot2a ZDB-PUB-170223-1
- ift172: (curved) li1Tg + MO3-ift172 ZDB-PUB-190317-1
- trim33: (has extra parts of type iridophore) trim33<tb222b/tb222b> ZDB-PUB-970210-27
- ctnnb2: (decreased amount) AB + MO1-ctnnb2 ZDB-PUB-150626-1; (multiple) WT + MO1-ctnnb2 ZDB-PUB-060313-12; (increased size) ctnnb2<p1> ZDB-PUB-121019-8
- ednrba (endothelin receptor type Ba): (has fewer parts of type iridophore) ednrba<tlf802/tlf802> ZDB-PUB-130710-127
- unm_t31035: (shape) unm_t31035<t31035> (TU) ZDB-PUB-060606-1
- mvda: (decreased area) WT + MO1-mvda ZDB-PUB-210601-2; (malformed) WT + MO1-mvda ZDB-PUB-210601-2; (apoptotic process increased process quality) WT + MO1-mvda ZDB-PUB-210601-2
- mitfa: (melanocyte decreased amount) mitfa<z25/z25> ZDB-PUB-170302-2; (ventral region decreased pigmentation) mitfa<z25/z25> ZDB-PUB-170302-2; (has extra parts of type iridophore) mitfa<w2/w2> (AB) ZDB-PUB-990823-5; 3 more
- esrrgb: (decreased length) WT + MO1-esrrgb ZDB-PUB-140513-127; (decreased length) WT + MO2-esrrgb ZDB-PUB-140513-127
- usp10: (deformed) AB + MO1-usp10 ZDB-PUB-100105-30
- tbc1d23: (curved) WT + MO1-tbc1d23 ZDB-PUB-191022-12
- arrb1: (curled) WT + MO1-arrb1 ZDB-PUB-150912-14; (curled) WT + MO3-arrb1 ZDB-PUB-150912-14
- nup210: (curved) TL + MO1-nup210 ZDB-PUB-170913-8
- tert: (bent) tert<hu3430/hu3430> ZDB-PUB-130709-19; (chromosome, telomeric region decreased length) tert<sa6541/sa6541> ZDB-PUB-180324-8; (bent) tert<hu3430/+> ZDB-PUB-130709-19; 1 more
- smad3a: (cell population proliferation increased process quality) ia16Tg + MO1-smad3a ZDB-PUB-141007-1
- tfap2a: (ventral region decreased pigmentation) tfap2a<ts213/ts213> ZDB-PUB-170302-2; (melanocyte decreased amount) tfap2a<sa24445/sa24445> ZDB-PUB-190615-12; (melanocyte decreased amount) tfap2a<ts213/ts213> ZDB-PUB-170302-2
- unm_t31038: (pigment cell spatial pattern) unm_t31038<t31038> (TU) ZDB-PUB-060606-1
- smc3: (aplastic) AB + MO1-smc3 ZDB-PUB-061108-9
- frem2a: (has fewer parts of type lepidotrichium) frem2a<ta90/ta90> ZDB-PUB-970210-21
- ipo8: (ventral side absence of anatomical entity) ipo8<idv8/idv8> (TU) ZDB-PUB-210520-9
- ase: (has fewer parts of type melanophore stripe) ase<tt269/+> (AB) ZDB-PUB-970108-4
- eif4a3: (decreased size) AB + MO1-eif4a3 + MO2-eif4a3 ZDB-PUB-210430-12; (decreased size) eif4a3<ouc6/ouc6> ZDB-PUB-210430-12
- pde4d: (curved) WT + MO1-pde4d ZDB-PUB-131204-10; (curved) WT + MO2-pde4d ZDB-PUB-131204-10
- piezo1: (curled) zf565Tg + MO4-piezo1 ZDB-PUB-141112-7
- unm_t30666: (spatial pattern) unm_t30666<t30666> (TU) ZDB-PUB-060606-1
- edar: (absent) edar<te370f/te370f> ZDB-PUB-970210-21; (mesoderm immature) edar<te370f/te370f> (TU) ZDB-PUB-081008-12
- ano6: (posterior region malformed) zf565Tg + MO1-ano6 ZDB-PUB-141112-7; (posterior region curled) zf565Tg + MO2-ano6 ZDB-PUB-141112-7
- las1l: (necrotic) WT + MO2-las1l ZDB-PUB-140513-315
- hdac1 (histone deacetylase 1): (lacks parts or has fewer parts of type dorsal root ganglion) hdac1<b382/b382> ZDB-PUB-130610-66; (curved ventral) AB + MO1-hdac1 ZDB-PUB-160728-14
- aqp3a: (decreased size) aqp3a<tVE1/tVE1> ZDB-PUB-170517-10; (decreased size) aqp3a<tWGU2/tWGU2> ZDB-PUB-170517-10; (decreased size) aqp3a<tXGU1/tXGU1> ZDB-PUB-170517-10
- kctd10: (kinked) WT + MO2-kctd10 ZDB-PUB-140513-196
- ptenb: (falciform) WT + MO1-ptenb ZDB-PUB-050930-12; (falciform) WT + MO2-ptenb ZDB-PUB-050930-12
- smad5 (SMAD family member 5): (decreased length) smad5<dty40/+> (TU) ZDB-PUB-970210-7; (hypoplastic) smad5<dty40/+> ZDB-PUB-970210-21; (kinked) smad5<dty40/dty40> (TU) ZDB-PUB-970210-7; 13 more
- ltk: (iridophore increased amount) ltk<dtwc3/dtwc3> ZDB-PUB-160124-11; (iridophore increased amount) ltk<dtwc3/+> ZDB-PUB-160124-11; (has fewer parts of type iridophore) ltk<j9s1/j9s1> ZDB-PUB-130710-127; 1 more
- wdr1: (epidermal cell increased accumulation epidermal cell filamentous actin) wdr1<t31103/t31103>; nz50Tg ZDB-PUB-190902-21
- psenen: (increased pigmentation) WT + MO1-psenen ZDB-PUB-170314-5; (increased pigmentation) WT + MO2-psenen ZDB-PUB-170314-5
- prmt7 (protein arginine methyltransferase 7): (curled) AB + MO1-prmt7 ZDB-PUB-181102-4
- unm_t30675: (spatial pattern) unm_t30675<t30675> (TU) ZDB-PUB-060606-1
- unm_t30870: (necrotic) unm_t30870<t30870> (TU) ZDB-PUB-060606-1
- rnf25: (malformed) rnf25<zf761/zf761> (AB) ZDB-PUB-160324-2
- fer1l6: (morphology) fer1l6<sa16199/sa16199> ZDB-PUB-181206-11
- gch2: (xanthophore decreased amount) gch2<vc44/vc44> ZDB-PUB-190322-11
- tut7: (malformed) WT + MO1-tut7 ZDB-PUB-140917-5
- itga3b: (has fewer parts of type lepidotrichium) itga3b<tj2b/tj2b> ZDB-PUB-970210-21
- aldh1a2: (decreased amount) WT + MO10-aldh1a2 ZDB-PUB-231002-108; (decreased amount) WT + MO9-aldh1a2 ZDB-PUB-231002-108; (curved) aldh1a2<tpl137/+>; aldh1a2<tpl138/+> ZDB-PUB-181115-11
- psmd2: (necrotic) psmd2<tju3/tju3> (TU) ZDB-PUB-190110-6
- unm_t30773: (spatial pattern) unm_t30773<t30773> (TU) ZDB-PUB-060606-1
- ppp4cb: (decreased thickness) WT + MO1-ppp4cb + MO5-tp53 ZDB-PUB-120522-11; (curved) WT + MO1-ppp4cb + MO5-tp53 ZDB-PUB-120522-11; (decreased thickness) WT + MO2-ppp4cb + MO5-tp53 ZDB-PUB-120522-11; 1 more
- kremen1: (lacks all parts of type neuromast) kremen1<nl10/nl10>; zf106Tg ZDB-PUB-140720-5
- sulf1: (blood circulation decreased occurrence) WT + MO4-sulf1 ZDB-PUB-190821-4; (increased width) WT + MO2-sulf1 ZDB-PUB-130422-14; (curved) WT + MO2-sulf1 ZDB-PUB-130422-14; 1 more
- ptpn11a: (decreased size) WT + MO4-ptpn11a ZDB-PUB-200802-4
- tubgcp3: (curved) tubgcp3<zf3126/zf3126> ZDB-PUB-190611-5
- ttc17: (curved) WT + MO2-ttc17 ZDB-PUB-140402-20
- aurka: (intrinsic apoptotic signaling pathway by p53 class mediator increased occurrence) WT + MO1-aurka ZDB-PUB-130204-4; (shortened) WT + MO1-aurka ZDB-PUB-130204-4
- adora2ab: (deformed) WT + MO1-adora2ab ZDB-PUB-180113-17
- unm_t31032: (shape) unm_t31032<t31032> (TU) ZDB-PUB-060606-1
- unm_t31495: (shape) unm_t31495<t31495> (TU) ZDB-PUB-060606-1
- gja1b: (decreased amount) gja1b<tl28d/+>; gja1b<b123/+> ZDB-PUB-160430-1; (medial region increased amount) gja1b<b123/b123> ZDB-PUB-170119-11; (artery increased diameter) gja1b<lh10/lh10> ZDB-PUB-210812-7; 6 more
- spint1a: (collagen network disorganized) WT + MO2-spint1a ZDB-PUB-150528-2; (cell population proliferation increased occurrence) spint1a<fr26/fr26> ZDB-PUB-191212-23; (epidermal cell aggregated) spint1a<fr26/fr26> ZDB-PUB-191212-23; 13 more
- rap1b: (morphology) WT + MO1-rap1b ZDB-PUB-121206-14
- unm_t30679: (malformed) unm_t30679<t30679> (TU) ZDB-PUB-060606-1
- unm_t31501: (bent) unm_t31501<t31501> (TU) ZDB-PUB-060606-1
- unm_t30671: (structure) unm_t30671<t30671> (TU) ZDB-PUB-060606-1
- bmp4: (morphology) bmp4<st72/st72> ZDB-PUB-190425-19; (decreased size) WT + MO1-bmp4 + MO3-bmp4 ZDB-PUB-080309-9
- scn4aa: (bent) WT + MO1-scn4aa ZDB-PUB-140728-23
- usp7: (deformed) AB + MO1-usp7 ZDB-PUB-100105-30
- hdac6: (curved) WT + MO5-hdac6 ZDB-PUB-180418-5
- ccn2a: (bent) WT + CRISPR10-ccn2a + CRISPR11-ccn2a ZDB-PUB-241107-10
- unm_dhi862: (increased length) unm_dhi862<dhi862Tg/+> ZDB-PUB-991102-1
- lof: (increased length) lof<dt2/+> ZDB-PUB-970210-21
- nomo: (bent) nomo<zf3952/zf3952> ZDB-PUB-240123-5
- unm_t31052: (shape) unm_t31052<t31052> (TU) ZDB-PUB-060606-1
- wnt5b: (morphology) WT + MO1-wnt5b ZDB-PUB-200226-12
- hamp: (bone mineralization decreased occurrence) WT + MO1-hamp ZDB-PUB-160529-8
- unm_t30827: (spatial pattern) unm_t30827<t30827> (TU) ZDB-PUB-060606-1
- ptpn9a: (curved ventral) WT + MO1-ptpn9a ZDB-PUB-140513-152
- ttc19: (morphology) WT + MO1-ttc19 ZDB-PUB-190822-12
- unm_t31497: (pigment cell spatial pattern) unm_t31497<t31497> (TU) ZDB-PUB-060606-1
- dag1: (kinked) WT + MO1-dag1 ZDB-PUB-080722-15
- mafba: (macrophage increased amount) mafba<uq4bh/uq4bh>; hkz015tTg/hkz015tTg ZDB-PUB-220921-16
- hnrnpdl: (curved) WT + MO1-hnrnpdl ZDB-PUB-140513-312
- kif5aa (kinesin family member 5A, a): (has fewer parts of type caudal fin axon) kif5aa<sa7168/sa7168> ZDB-PUB-141031-8; (axon has fewer parts of type neuron mitochondrion) kif5aa<sa7168/sa7168> ZDB-PUB-141031-8
- vegfaa: (blood accumulation caudal fin) WT + MO10-vegfaa ZDB-PUB-180228-4
- unm_t30789: (structure) unm_t30789<t30789> (TU) ZDB-PUB-060606-1
- unm_t31420: (shape) unm_t31420<t31420> (TU) ZDB-PUB-060606-1
- unm_t30790: (spatial pattern) unm_t30790<t30790> (TU) ZDB-PUB-060606-1
- gpx4b: (decreased size) gpx4b<ouc1> ZDB-PUB-170318-5; (decreased size) gpx4b<ouc2> ZDB-PUB-170318-5
- rpl11: (shortened) WT + MO1-rpl11 ZDB-PUB-150626-6
- mtmr8 (myotubularin related protein 8): (morphology) WT + MO1-mtmr8 ZDB-PUB-090330-17
- pkd2: (curved) pkd2<hu2173/hu2173> ZDB-PUB-200111-1
- msi2b: (atrophied) WT + TALEN1-msi2b ZDB-PUB-140318-2; (atrophied) WT + MO2-msi2b + MO4-tp53 ZDB-PUB-140318-2; (atrophied) WT + MO1-msi2b + MO4-tp53 ZDB-PUB-140318-2
- hdac4: (curved) WT + MO6-hdac4 ZDB-PUB-180418-5
- unm_t30771: (shape) unm_t30771<t30771> (TU) ZDB-PUB-060606-1
- sox19b: (anatomical structure morphogenesis delayed) sox19b<m1434/m1434> ZDB-PUB-220212-2; (curved dorsal) WT + MO6-sox19b ZDB-PUB-191218-2; (curved dorsal) WT + MO7-sox19b ZDB-PUB-191218-2; 1 more

Further genes annotated to more specific terms (32):
admp, bka, blo, camk2b1, cdkl5, cyp26b1, eda, gdf5, golgb1, gpc4, knz, llgl1, mcu, mmp13a.1, mmp17b, msmo1, notch3, plod2, prkcz, ptch2, rspo2, socs4, sp7, trpm7, unm_mh18,
unm_tft72, unm_tft74, usp3, usp5, vcpip1, waslb, wat
